epinephrine binding
Caenorhabditis elegans, Gene Ontology annotations

Binding to epinephrine, a hormone produced by the medulla of the adrenal glands that increases heart activity, improves the power and prolongs the action of muscles, and increases the rate and depth of breathing. It is synthesized by the methylation of norepinephrine.

Identifier: GO:0051379
Synonyms: adrenaline binding
Parent terms: is a hormone binding; is a cation binding; is a catecholamine binding
Aspect: molecular function
Evidence codes: IDA direct assay

Genes annotated directly (1):
- dop-1 (Dopamine receptor 1): enables, IDA PMID:14739932
